Organism: Macaca mulatta
Source: Gene Ontology annotations
Aspect: molecular function
Evidence codes: IEA electronic annotation

Genes annotated directly: enables, IEA (4):
- PWWP2A (PWWP domain containing 2A)
- PWWP2B (PWWP domain containing 2B)
- LRRC27 (leucine rich repeat containing 27)
- ZNF827 (zinc finger protein 827)

GO term: NuRD complex binding
Binding to a NuRD complex.
Identifier: GO:0120325
Parent terms: is a protein-containing complex binding
